Organism: Canis lupus familiaris
Source: Gene Ontology annotations
Aspect: cellular component
Evidence codes: IBA biological aspect of ancestor; IEA electronic annotation; ISS sequence or structural similarity

Genes annotated directly (3):
- CASP12 (caspase 12): part of, IBA; IEA
- CASP4 (caspase 4, apoptosis-related cysteine peptidase): part of, IEA; ISS; IBA
- PYCARD (PYD and CARD domain containing): part of, IEA

GO term: AIM2 inflammasome complex
An inflammasome complex that consists of AIM2, ASC, and caspase-1. AIM2 is a member of the HN-200 protein family that appears to be the sensor of cytosolic double-stranded DNA.
Identifier: GO:0097169
Parent terms: is a canonical inflammasome complex
